# GGACGGA

Organism: Gallus gallus
Source: miEAA, miRBase Seed family mature

microRNAs (2):
gga-miR-6564-3p gga-miR-184-3p
